Organism: Rattus norvegicus
Source: Gene Ontology annotations
Aspect: biological process
Evidence codes: IEA electronic annotation; ISO sequence orthology; ISS sequence or structural similarity

Genes annotated directly (5):
- Cep85 (centrosomal protein 85): involved in, IEA; ISO
- Chek1 (checkpoint kinase 1): involved in, ISS; ISO
- Kif11 (kinesin family member 11): involved in, ISO
- Map9 (microtubule-associated protein 9): involved in, IEA; ISO
- Nek2 (NIMA-related kinase 2): involved in, ISO

Further genes annotated to more specific terms (4):
- Ranbp1l1 (RAN binding protein 1 like 1)
- Ranbp1 (RAN binding protein 1)
- Ubxn2b (UBX domain protein 2B)
- Nsfl1c (NSFL1 cofactor)

GO term: regulation of mitotic centrosome separation
Any process that modulates the frequency, rate or extent of the separation of duplicated centrosome components at the beginning of mitosis.
Identifier: GO:0046602
Parent terms: is a regulation of cell cycle process
Regulates: regulates mitotic centrosome separation
Child terms with annotated genes: positive regulation of mitotic centrosome separation (4)
